# Diffuse palmoplantar keratoderma with painful fissures

Organism: Homo sapiens
Source: Orphanet rare diseases and associated genes

A rare, genetic, isolated palmoplantar keratoderma characterized by non-epidermolytic, diffuse hyperkeratotic lesions affecting both the palms and the soles, associated with a tendency of painful fissuring. Contrary to the clinical findings, histologic examination reveals findings suggestive of keratosis palmoplantaris striata, with orthohyperkeratosis featuring widening of the intercellular spaces and disadhesion of keratocytes in the upper epidermal layers.

Associated genes (1):
- DSG1 (desmoglein 1): disease-causing germline mutation(s), PMID:15897387

Identifier: ORPHA:369999
Parent terms: is a Autosomal dominant isolated diffuse palmoplantar keratoderma
